mxd1
Homo sapiens, Harmonizome dataset GeneRIF Biological Term Annotations

MAX dimerization protein 1. This gene encodes a member of the MYC/MAX/MAD network of basic helix-loop-helix leucine zipper transcription factors. The MYC/MAX/MAD transcription factors mediate cellular proliferation, differentiation and apoptosis. The encoded protein antagonizes MYC-mediated transcriptional activation of target genes by competing for the binding partner MAX and recruiting repressor complexes containing histone deacetylases. Mutations in this gene may play a role in acute leukemia, and the encoded protein is a potential tumor suppressor. Alternatively spliced transcript variants encoding multiple isoforms have been observed for this gene. [provided by RefSeq, Feb 2011] (NCBI Entrez Gene Database, 4084)

Set type: biological term
Association: gene-biological term associations from literature-supported statements describing functions of genes
Measurement: association by literature curation

Genes (2):
MXD1, MNT
